Transcription factor: ZNF117 (zinc finger protein 117)
Species: Homo sapiens
Database: ChEA3, GTEx co-expression library
Content: the 300 genes whose expression follows the factor's most closely across GTEx samples

Co-expressed genes (300):
ERV3-1, MEST, ELMOD3, LINC02237, PLIN1, C2CD2, LVRN, CD36, PNPLA2, CSAD, LGALS12, TMEM135, PLIN4, MRAP, CYYR1, TRARG1, TSHZ2, MGST1, AQP7, GABRE, PRKAR2B, NXNL1, PPARG, MED12, ELOVL5,
PHACTR2, LIPE, GNS, MDFIC, ADIPOQ, NR1H3, LIPE-AS1, SEMA3G, FZD4, FABP4, CIDEC, STAT5A, AIFM2, GPD1, WNT11, LINC01140, CD46, SCRN2, FAM241A, CIDEA, NMB, ADGRL4, GYG2, CD300LG, VKORC1L1,
RDH5, SLC19A3, MYMX, TMEM138, LPL, LINC01239, DAB2, TK2, GPAM, STEAP4, ARHGEF15, ASPH, PALMD, ADIPOQ-AS1, VAT1, BTNL9, ARHGEF40, G0S2, ZNF160, APOL6, ADH1B, BCAP31, AGPAT2, LRRC8C, IDH1,
MMRN2, ITIH5, TIMP4, EBF1, DIPK2B, BST2, PLXND1, GNG11, EBF3, SLC8B1, RARRES2, ABCA1, ARHGAP20, LEPROT, LIMA1, EPHX1, LINC02202, SIGLEC1, LINC00887, ACCS, TMEM132C, MTARC1, HID1-AS1, DCUN1D3, MYO7A,
SHE, SRPX2, CFD, FOLR2, AGTR1, HOXB-AS1, FAH, ECE1, RETSAT, TRHDE-AS1, ESYT1, ADCY4, LINC01914, SLC66A1LP, MDFI, CD209, FGD5, ACVR1C, NOTCH4, ADRA2A, MCOLN3, FDXR, SOAT1, HEBP2, INHBB,
NHLRC3, NOSTRIN, ACO1, NR0B1, MGARP, VWF, KCNK3, FAM89A, TIE1, PLSCR4, PYROXD2, PML, COL15A1, CMTM3, VSTM4, CREBL2, NCKAP5L, ROBO4, HDAC7, ODF2L, LAPTM4A, MAP3K15, LINC01852, CYP21A2, RBP7,
LYVE1, MORC4, SPRY1, CAT, ACACB, RARS2, CD93, DOCK11, PKN2, GASK1B, LPAR6, LINC01807, ANGPTL2, SREBF1, AKR1B1, KLB, SPAAR, SERPINF1, PEAR1, BCL7A, CDH5, TSPAN4, ZNF275, MYCT1, CD34,
STAR, CPXM1, ZNF354B, PYY2, SLC66A3, NRP1, FGF10, TNS2, F13A1, ZNF48, PPIAP46, PKD1L2, POP7, LILRB5, PLAGL1, TBC1D2B, KCTD12, MEOX1, AOC3, SLC40A1, NCBP2AS2, INTS3, GHR, HSD3B2, TBX3,
TNMD, C6orf136, COBL, LINC02240, BMP6, LINC01484, RAMP2-AS1, KAT2A, TSPAN14, RAB4A, KLHDC8B, GPC3, TMEM218, KCNJ5, EML3, COBLL1, PLTP, PEX11B, CYP11A1, ABCA9, AMHR2, PTPRS, DGAT2, ASB1, COL4A1,
AS3MT, TTLL3, ZNF280A, DDR2, LIN7B, CREG1, CYP11B1, CAPN2, GFER, SCARB1, PRRT4, TERF2, NR5A1, ZSWIM9, SEC11A, GABPA, DOHH, SLC16A9, CRKL, C1QTNF1-AS1, ABHD15, ACSS3, GSK3A, AHSA2P, FADS3,
SNRNP25, TGFBR2, PPP1R3F, ADAMTS12, WHRN, LINC01502, CDKN2C, FASN, ANXA5, EMCN, TMEM35B, UBE2Q2P1, TNFAIP2, EFNB1, ELK3, FAM50B, SLC7A10, SRPX, ADGRF5, HCAR1, CAMK1, SPRYD7, PDE3B, APOL3, CHCHD7,
AVPR2, TMEM255B, GARRE1, IREB2, TUSC2, S100A10, CYB561A3, RAMP2, MOV10, ABCD4, LXN, DUSP6, TGFBR3, CYB5B, SLC25A1, UVRAG, DEFB132, AOX1, TNN, H2AZ2, BMP1, DLC1, CALHM2, PDGFD, TAOK2
